# NAD+ kinase activity

Organism: Xenopus laevis
Source: Gene Ontology annotations
Aspect: molecular function
Evidence codes: IEA electronic annotation

Catalysis of the reaction: ATP + NAD+ = ADP + H+ + NADP+.

Genes annotated directly (2):
- nadk.L (NAD kinase L homeolog): enables, IEA
- nadk2.S (NAD kinase 2, mitochondrial S homeolog): enables, IEA

Identifier: GO:0003951
Synonyms: NAD kinase activity
Parent terms: is a kinase activity; is a phosphotransferase activity, alcohol group as acceptor
